Organism: Danio rerio
Source: Gene Ontology annotations
Aspect: biological process
Evidence codes: IBA biological aspect of ancestor

Genes annotated directly (1):
- invs (inversin): involved in, IBA

GO term: protein localization to ciliary inversin compartment
A process in which a protein is transported to, or maintained in, a location within a ciliary inversin compartment.
Identifier: GO:1904108
Synonyms: protein localisation in ciliary inversin compartment; protein localisation to ciliary inversin compartment; protein localization in ciliary inversin compartment
Parent terms: is a protein localization to cilium
